# Primitive Peripheral Neuroectodermal Tumors

Organism: Rattus norvegicus
Source: Rat Genome Database disease ontology annotations
Evidence codes: ISO sequence orthology

A group of highly cellular primitive round cell neoplasms which occur extracranially in soft tissue and bone and are derived from embryonal neural crest cells. These tumors occur primarily in children and adolescents and share a number of characteristics with EWING SARCOMA.

Genes annotated directly (1):
- Kit (KIT proto-oncogene receptor tyrosine kinase): ISO from CTD PMID:15618851

Further genes annotated to more specific terms (97):
- Tnf (tumor necrosis factor)
- Lin28b (lin-28 RNA binding posttranscriptional regulator B)
- Tp53 (tumor protein p53)
- Rbm15 (RNA binding motif protein 15)
- Hgf (hepatocyte growth factor)
- Pak4 (p21 (RAC1) activated kinase 4)
- Gnas (GNAS complex locus)
- Phox2b (paired-like homeobox 2b)
- Kras (KRAS proto-oncogene, GTPase)
- Tsc1 (TSC complex subunit 1)
- Ntrk2 (neurotrophic receptor tyrosine kinase 2)
- Ptpn11 (protein tyrosine phosphatase, non-receptor type 11)
- Alk (ALK receptor tyrosine kinase)
- Nme1 (NME/NM23 nucleoside diphosphate kinase 1)
- Hace1 (HECT domain and ankyrin repeat containing, E3 ubiquitin protein ligase 1)
- Il18 (interleukin 18)
- Fgfr3 (fibroblast growth factor receptor 3)
- Crebbp (CREB binding lysine acetyltransferase)
- Isl1 (ISL LIM homeobox 1)
- Myc (MYC proto-oncogene, bHLH transcription factor)
- Cdkn2a (cyclin-dependent kinase inhibitor 2A)
- Nt5e (5' nucleotidase, ecto)
- Tsc2 (TSC complex subunit 2)
- Zfx (zinc finger protein X-linked)
- Tbx2 (T-box transcription factor 2)
- Cd44 (CD44 molecule)
- Mycn (MYCN proto-oncogene, bHLH transcription factor)
- Dis3 (DIS3 exosome endoribonuclease and 3'-5' exoribonuclease)
- Mtfp1 (mitochondrial fission process 1)
- Gata3 (GATA binding protein 3)
- Pink1 (PTEN induced kinase 1)
- Psmd14 (proteasome 26S subunit, non-ATPase 14)
- Tnfsf10 (TNF superfamily member 10)
- Atrx (ATRX, chromatin remodeler)
- Igf2bp1 (insulin-like growth factor 2 mRNA binding protein 1)
- Chaf1a (chromatin assembly factor 1 subunit A)
- Pramex1 (PRAME like, X-linked 1)
- Pecam1 (platelet and endothelial cell adhesion molecule 1)
- Ptch1 (patched 1)
- Map2k4 (mitogen activated protein kinase kinase 4)
- Map2k7 (mitogen activated protein kinase kinase 7)
- Chd6 (chromodomain helicase DNA binding protein 6)
- Dock8 (dedicator of cytokinesis 8)
- Ifnb1 (interferon beta 1)
- Aurka (aurora kinase A)
- Pik3r1 (phosphoinositide-3-kinase regulatory subunit 1)
- Nsd1 (nuclear receptor binding SET domain protein 1)
- Braf (B-Raf proto-oncogene, serine/threonine kinase)
- Scnn1a (sodium channel epithelial 1 subunit alpha)
- Cd55 (CD55 molecule (Cromer blood group))
- Nnat (neuronatin)
- Men1 (menin 1)
- Dbh (dopamine beta-hydroxylase)
- Bche (butyrylcholinesterase)
- Sema3b (semaphorin 3B)
- Dicer1 (dicer 1 ribonuclease III)
- Fgfr1 (Fibroblast growth factor receptor 1)
- Rassf1 (Ras association domain family member 1)
- Alox5ap (arachidonate 5-lipoxygenase activating protein)
- Chd5 (chromodomain helicase DNA binding protein 5)
- Il1b (interleukin 1 beta)
- Kif1b (kinesin family member 1B)
- Birc3 (baculoviral IAP repeat-containing 3)
- Lmo1 (LIM domain only 1)
- Ptpn14 (protein tyrosine phosphatase, non-receptor type 14)
- Bard1 (BRCA1 associated RING domain 1)
- Snrpe (small nuclear ribonucleoprotein polypeptide E)
- Rela (RELA proto-oncogene, NF-kB subunit)
- Ntrk1 (neurotrophic receptor tyrosine kinase 1)
- Igf1r (insulin-like growth factor 1 receptor)
- Mmp9 (matrix metallopeptidase 9)
- Mipep (mitochondrial intermediate peptidase)
- Hand2 (heart and neural crest derivatives expressed 2)
- Tert (telomerase reverse transcriptase)
- Esr1 (estrogen receptor 1)
- Nodal (nodal growth differentiation factor)
- mt-Co2 (cytochrome c oxidase II, mitochondrial)
- Smarca4 (SWI/SNF related BAF chromatin remodeling complex subunit ATPase 4)
- Met (MET proto-oncogene, receptor tyrosine kinase)
- Nkain2 (sodium/potassium transporting ATPase interacting 2)
- Pik3ca (phosphatidylinositol-4,5-bisphosphate 3-kinase, catalytic subunit alpha)
- Phf6 (PHD finger protein 6)
- Rassf5 (Ras association domain family member 5)
- Hif1a (hypoxia inducible factor 1 subunit alpha)
- Abcb1a (ATP binding cassette subfamily B member 1A)
- Myb (MYB proto-oncogene, transcription factor)
- Akt3 (AKT serine/threonine kinase 3)
- Nras (NRAS proto-oncogene, GTPase)
- Chek2 (checkpoint kinase 2)
- Hras (HRas proto-oncogene, GTPase)
- Ddx3x (DEAD-box helicase 3, X-linked)
- Arid1a (AT-rich interaction domain 1A)
- Max (MYC associated transcriptional regulator X)
- Birc2 (baculoviral IAP repeat-containing 2)
- Th (tyrosine hydroxylase)
- Yap1 (Yes1 associated transcriptional regulator)
- Arid1b (AT-rich interaction domain 1B)

Identifier: DOID:9007058
Synonyms: (pPNET) peripheral primitive neuroectodermal tumors; extracranial primitive neuroectodermal tumor; Peripheral Neuroectodermal Tumor; peripheral neuroectodermal tumors; Peripheral Neuroepithelioma; peripheral neuroepitheliomas
Parent terms: is a Primitive Neuroectodermal Tumors
Child terms with annotated genes: neuroblastoma (97); Neuroblastic Tumor (97)
